Organism: Rattus norvegicus
Source: miEAA, GO Annotations mature

microRNAs (1):
- rno-miR-29a-3p

microRNA set: positive regulation of apoptotic process (GO:0043065)
